# HNRNPLL (heterogeneous nuclear ribonucleoprotein L like) (part 2 of 3)

Organism: Homo sapiens
Source: TFLink, small- and large-scale evidence

Targets, continued:
GPCPD1 GPD1L GPD2 GPER1 GPHN GPHRA GPHRB GPI GPKOW GPLD1 GPN1 GPN2 GPN3 GPR107 GPR108 GPR135 GPR137 GPR137B GPR137C GPR143 GPR146 GPR157 GPR158 GPR160 GPR161
GPR162 GPR180 GPR19 GPR3 GPR35 GPR39 GPR6 GPR63 GPR68 GPR85 GPRASP2 GPRC5A GPRC5C GPS1 GPS2 GPSM2 GPSM3 GPT2 GPX3 GPX4 GPX7 GRAMD1A GRAMD1B GRAMD1C GRAMD2B
GRB10 GRB2 GRB7 GREB1 GREB1L GREM1 GREP1 GRHL1 GRHL2 GRHPR GRIFIN GRIK4 GRIN1 GRIN3B GRINA GRIP2 GRIPAP1 GRK3 GRK4 GRK5 GRK6 GRM1 GRM2 GRM8 GRN
GRPEL1 GRPEL2 GRSF1 GRWD1 GSAP GSDMA GSDMD GSDME GSE1 GSK3A GSK3B GSN GSPT1 GSR GSTA4 GSTK1 GSTM1 GSTM2 GSTM3 GSTM4 GSTO2 GSTP1 GSTZ1 GSX1 GTF2A1
GTF2A2 GTF2B GTF2E1 GTF2E2 GTF2F1 GTF2F2 GTF2H1 GTF2H2C GTF2H3 GTF2H4 GTF2H5 GTF2I GTF2IRD2 GTF3A GTF3C1 GTF3C2 GTF3C3 GTF3C4 GTF3C5 GTF3C6 GTPBP10 GTPBP2 GTPBP3 GTPBP4 GTPBP6
GTPBP8 GTSE1 GUCD1 GUCY1A1 GUCY1A2 GUF1 GUK1 GULP1 GUSB GVQW3 GXYLT1 GXYLT2 GYG1 GYG2 GYS1 GZF1 H1-0 H1-10 H1-2 H1-4 H1-5 H2AC11 H2AC12 H2AC14 H2AC20
H2AC21 H2AC4 H2AC7 H2AJ H2AX H2AZ1 H2AZ2 H2BC11 H2BC12 H2BC13 H2BC14 H2BC15 H2BC17 H2BC18 H2BC21 H2BC4 H2BC9 H3-3A H3C1 H4C1 HAAO HABP4 HACD1 HACD2 HACD3
HACE1 HACL1 HACL2 HADH HAGH HAGHL HAP1 HAPLN1 HAPLN2 HAPSTR1 HARBI1 HARS1 HARS2 HAS3 HAT1 HAUS1 HAUS2 HAUS3 HAUS4 HAUS5 HAUS6 HAUS8 HAVCR2 HAX1 HBEGF
HBP1 HBQ1 HBS1L HCCS HCFC1 HCFC1R1 HCN1 HCN3 HDAC1 HDAC10 HDAC11 HDAC2 HDAC3 HDAC4 HDAC5 HDAC6 HDAC7 HDAC8 HDAC9 HDDC3 HDGF HDGFL2 HDHD2 HDHD3 HDIP1
HDLBP HEATR1 HEATR3 HEATR4 HEATR5A HEATR5B HEATR6 HEBP1 HEBP2 HECA HECTD1 HECTD2 HECTD3 HECTD4 HECW1 HECW2 HELB HELLS HELQ HELZ HEMK1 HEMK2 HERC1 HERC2 HERC3
HERC4 HERC6 HERPUD1 HERPUD2 HES1 HES2 HES4 HES6 HEXA HEXD HEXIM1 HEXIM2 HEY1 HEY2 HEYL HFE HGFAC HGH1 HGS HGSNAT HHAT HHATL HHEX HHIP HIBADH
HIBCH HIC1 HID1 HIF1A HIF1AN HIGD1A HIGD2B HIKESHI HILPDA HINFP HINT1 HINT2 HINT3 HIP1 HIP1R HIPK1 HIPK2 HIPK3 HIRA HIRIP3 HIVEP1 HIVEP2 HIVEP3 HJURP HK1
HK2 HLA-A HLA-DMA HLA-DOA HLCS HLF HLTF HLX HM13 HMBOX1 HMBS HMCES HMCN1 HMCN2 HMG20A HMG20B HMGA1 HMGA2 HMGB1 HMGB2 HMGB3 HMGCL HMGCR HMGCS1 HMGN1
HMGN2 HMGN3 HMGN4 HMGN5 HMGXB3 HMGXB4 HMMR HMOX1 HMOX2 HMSD HMX2 HMX3 HNF4G HNRNPA0 HNRNPA1 HNRNPA2B1 HNRNPA3 HNRNPAB HNRNPC HNRNPD HNRNPDL HNRNPF HNRNPH1 HNRNPK HNRNPL
HNRNPLL HNRNPM HNRNPR HNRNPU HNRNPUL1 HNRNPUL2 HNRNPUL2-BSCL2 HOMER1 HOMER2 HOMER3 HOMEZ HOOK1 HOOK2 HOOK3 HOXA1 HOXA13 HOXA5 HOXA6 HOXA7 HOXB2 HOXB3 HOXB6 HOXB7 HOXB8 HOXB9
HOXC10 HOXC6 HOXC8 HOXC9 HOXD11 HOXD3 HOXD4 HP1BP3 HPCA HPCAL1 HPF1 HPGD HPN HPRT1 HPS1 HPS3 HPS4 HPS5 HPS6 HPSE HRAS HRC HRH1 HRK HS1BP3
HS3ST1 HS3ST2 HS3ST3A1 HS3ST3B1 HS3ST5 HS6ST1 HS6ST3 HSBP1L1 HSCB HSD11B1L HSD11B2 HSD17B10 HSD17B11 HSD17B12 HSD17B4 HSD17B7 HSD17B8 HSDL1 HSDL2 HSF1 HSF2 HSF2BP HSF4 HSP90AA1 HSP90AB1
HSP90B1 HSPA12A HSPA14 HSPA1A HSPA1B HSPA1L HSPA2 HSPA4 HSPA4L HSPA6 HSPA8 HSPA9 HSPB1 HSPB6 HSPB9 HSPBAP1 HSPBP1 HSPE1 HSPG2 HSPH1 HTATSF1 HTD2 HTR5A HTR7 HTRA2
HTRA3 HTT HUNK HUS1 HUS1B HUWE1 HYAL2 HYAL3 HYCC2 HYI HYKK HYLS1 HYOU1 HYPK IARS1 IARS2 IBA57 IBTK ICA1 ICA1L ICAM3 ICAM5 ICE1 ICE2 ID1
ID2 ID3 IDE IDH1 IDH2 IDH3A IDH3B IDH3G IDI1 IDNK IDS IDUA IER2 IER3 IER3IP1 IER5 IFFO1 IFFO2 IFI16 IFI27L1 IFITM10 IFITM3 IFNAR1 IFNGR1 IFNGR2
IFNLR1 IFRD1 IFRD2 IFT122 IFT140 IFT172 IFT20 IFT22 IFT25 IFT27 IFT46 IFT52 IFT54 IFT56 IFT57 IFT70A IFT70B IFT74 IFT80 IFT88 IFTAP IGBP1 IGDCC3 IGF1R IGF2
IGF2BP1 IGF2BP2 IGF2BP3 IGFALS IGFBP2 IGFBP3 IGFBP4 IGFBPL1 IGFL4 IGFLR1 IGHMBP2 IGLV1-47 IGLV3-21 IGLV4-3 IGSF11 IGSF3 IGSF8 IGSF9 IHH IK IKBKB IKBKG IKZF2 IKZF3 IKZF4
IL10RA IL10RB IL11RA IL12A IL13RA1 IL15 IL15RA IL17D IL17RA IL17RB IL17RC IL17RD IL18R1 IL1R1 IL1R2 IL1RAP IL21R IL23A IL33R IL34 IL4R IL5 IL5RA IL6R IL6ST
IL7 ILDR2 ILF2 ILF3 ILK ILKAP ILRUN IMMP1L IMMP2L IMMT IMP3 IMP4 IMPA1 IMPA2 IMPACT IMPDH1 IMPDH2 INAFM1 INAFM2 INAVA INCA1 INCENP INF2 ING1 ING2
ING3 ING5 INHA INHBB INKA1 INKA2 INO80 INO80B INO80C INO80E INPP1 INPP4A INPP5A INPP5B INPP5F INPP5K INPPL1 INSIG2 INSM2 INSR INTS1 INTS10 INTS13 INTS14 INTS15
INTS2 INTS3 INTS4 INTS5 INTS6 INTS6L INTS7 INTS8 INTS9 INTU INVS IP6K1 IP6K2 IP6K3 IPMK IPO11 IPO13 IPO4 IPO5 IPO7 IPO8 IPO9 IPPK IQANK1 IQCB1
IQCC IQCE IQCH IQCK IQCN IQGAP1 IQGAP2 IQSEC1 IQUB IRAK1BP1 IRAK2 IRAK4 IREB2 IRF1 IRF2 IRF2BP2 IRF2BPL IRF3 IRF5 IRF7 IRF9 IRS2 IRX3 ISCA1 ISCA2
ISCU ISG15 ISG20L2 ISL1 ISL2 ISLR2 ISM2 ISOC1 ISOC2 IST1 ISY1 ISYNA1 ITCH ITFG1 ITFG2 ITGA1 ITGA2 ITGA2B ITGA3 ITGA6 ITGA7 ITGAE ITGAV ITGB1 ITGB1BP1
ITGB3 ITGB3BP ITGB4 ITGB5 ITGB7 ITGB8 ITK ITM2B ITPA ITPK1 ITPKA ITPKB ITPKC ITPR1 ITPR2 ITPR3 ITPRID2 ITPRIP ITPRIPL2 ITSN1 ITSN2 IVD IWS1 IZUMO4 JADE1
JADE2 JADE3 JAG1 JAG2 JAGN1 JAK1 JAK2 JARID2 JCAD JDP2 JKAMP JMJD1C JMJD4 JMJD6 JMJD7 JMY JOSD2 JPT1 JPT2 JRK JSRP1 JTB JUNB JUND JUP
KANK1 KANK2 KANK4 KANSL1 KANSL1L KANSL2 KANSL3 KANTR KARS1 KAT14 KAT2A KAT2B KAT6B KAT7 KAT8 KATNA1 KATNAL1 KATNAL2 KATNB1 KATNBL1 KATNIP KAZALD1 KBTBD11 KBTBD2 KBTBD3
KBTBD4 KBTBD6 KBTBD8 KCMF1 KCNA1 KCNA2 KCNA7 KCNAB2 KCNB1 KCNC1 KCNC4 KCND2 KCNG1 KCNG3 KCNH1 KCNH3 KCNIP2 KCNIP3 KCNJ10 KCNJ11 KCNJ2 KCNJ3 KCNJ4 KCNJ5 KCNJ6
KCNJ8 KCNK1 KCNK10 KCNK12 KCNK5 KCNK6 KCNMB4 KCNQ2 KCNS2 KCNS3 KCTD1 KCTD10 KCTD11 KCTD12 KCTD13 KCTD14 KCTD15 KCTD16 KCTD18 KCTD19 KCTD2 KCTD20 KCTD21 KCTD3 KCTD5
KCTD6 KCTD7 KCTD9 KDELR1 KDELR2 KDELR3 KDF1 KDM1A KDM1B KDM2A KDM2B KDM3A KDM3B KDM4A KDM4B KDM4C KDM4D KDM5B KDM5C KDM5D KDM6A KDM7A KDM8 KDSR KEAP1
KGD4 KHDC4 KHDRBS1 KHDRBS3 KHK KHNYN KHSRP KIAA0040 KIAA0232 KIAA0319 KIAA0319L KIAA0513 KIAA0586 KIAA0753 KIAA0825 KIAA0930 KIAA1143 KIAA1191 KIAA1549 KIAA1586 KIAA1671 KIAA1958 KIAA2013 KIF11 KIF13A
KIF14 KIF15 KIF16B KIF17 KIF18A KIF18B KIF1B KIF1C KIF20A KIF20B KIF21A KIF21B KIF22 KIF23 KIF27 KIF2A KIF2C KIF3A KIF3C KIF4A KIF5A KIF5B KIF9 KIFAP3 KIFBP
KIFC1 KIFC2 KIFC3 KIN KIRREL3 KITLG KIZ KLC1 KLC4 KLF10 KLF11 KLF13 KLF15 KLF16 KLF3 KLF4 KLF5 KLF6 KLHDC1 KLHDC10 KLHDC2 KLHDC3 KLHDC4 KLHDC8B KLHDC9
KLHL11 KLHL14 KLHL17 KLHL18 KLHL2 KLHL20 KLHL21 KLHL22 KLHL23 KLHL24 KLHL25 KLHL26 KLHL27 KLHL28 KLHL31 KLHL32 KLHL36 KLHL5 KLHL7 KLHL8 KLK2 KLK6 KLLN KLRG1 KMT2A
KMT2C KMT2D KMT2E KMT5A KMT5B KMT5C KNOP1 KNSTRN KNTC1 KPNA1 KPNA2 KPNA3 KPNA4 KPNA5 KPNA6 KPNB1 KPTN KRABD2 KRABD3 KRABD4 KRAS KREMEN1 KRI1 KRIT1 KRR1
KRT10 KRT10-AS1 KRT18 KRT26 KRT8 KRT80 KSR1 KSR2 KTI12 KTN1 KXD1 KY KYAT1 L2HGDH L3HYPDH L3MBTL1 L3MBTL2 L3MBTL3 L3MBTL4 LACTB2 LAD1 LAMA3 LAMA5 LAMB1 LAMB2
LAMC1 LAMC3 LAMP1 LAMP3 LAMTOR1 LAMTOR2 LAMTOR3 LAMTOR5 LANCL1 LANCL2 LAP3 LAPTM4A LAPTM4B LARGE1 LARP1 LARP1B LARP4 LARP4B LARP6 LARS2 LAS1L LASP1 LATS1 LATS2 LBHD1
LBHD2 LBR LBX1 LBX2 LCA5 LCA5L LCLAT1 LCMT1 LCMT2 LCN2 LCOR LCORL LCP1 LCTL LDAF1 LDAH LDB1 LDHA LDHB LDLR LDLRAD3 LDLRAD4 LDLRAP1 LEF1 LEKR1
LEMD1 LEMD2 LENG1 LEO1 LEPR LEPROT LEPROTL1 LETM1 LETM2 LFNG LGALS1 LGALS3 LGALS3BP LGALS4 LGALS8 LGALSL LGI4 LGMN LGR4 LGR6 LHFPL2 LHFPL5 LHFPL6 LHPP LHX1
LHX2 LHX6 LIFR LIG1 LIG3 LIG4 LIMA1 LIMD1 LIME1 LIMK1 LIMK2 LIMS1 LIN28B LIN37 LIN52 LIN54 LIN7B LIN9 LINC02693 LINGO1 LINS1 LIPA LIPE LIPG LIPT1
LIPT2 LITAF LIX1L LLGL1 LLGL2 LMAN1 LMAN1L LMAN2 LMBR1 LMBR1L LMBRD1 LMBRD2 LMCD1 LMF1 LMF2 LMLN LMNA LMNB1 LMNTD2 LMO4 LMTK2 LMX1B LNPEP LNPK LOC400499
LOC730098 LONP1 LONP2 LONRF1 LONRF3 LOXL1 LOXL3 LPCAT1 LPCAT2 LPCAT3 LPCAT4 LPGAT1 LPIN1 LPIN2 LPIN3 LPP LPXN LRAT LRATD1 LRCH1 LRCH4 LRFN2 LRFN3 LRFN4 LRFN5
LRGUK LRIF1 LRIG1 LRIG2 LRIG3 LRP10 LRP11 LRP12 LRP2BP LRP3 LRP5L LRP6 LRP8 LRPAP1 LRR1 LRRC1 LRRC14 LRRC20 LRRC23 LRRC27 LRRC28 LRRC36 LRRC37A3 LRRC37B LRRC40
LRRC41 LRRC42 LRRC43 LRRC45 LRRC46 LRRC47 LRRC49 LRRC56 LRRC57 LRRC58 LRRC59 LRRC61 LRRC63 LRRC7 LRRC71 LRRC74B LRRC75B LRRC8A LRRC8B LRRC8C LRRC8D LRRC8E LRRC9 LRRCC1 LRRD1
LRRFIP1 LRRFIP2 LRRIQ3 LRRK2 LRSAM1 LRTOMT LRWD1 LSG1 LSM1 LSM10 LSM11 LSM12 LSM14A LSM14B LSM2 LSM4 LSM5 LSM7 LSM8 LSR LSS LTAP1 LTB4R LTBP2 LTBP3
LTBP4 LTBR LTO1 LTV1 LUC7L2 LUC7L3 LURAP1 LUZP1 LYAR LYL1 LYN LYNX1 LYPD5 LYPD6 LYPLA1 LYPLA2 LYRM1 LYRM2 LYRM4 LYRM9 LYSET LYSMD3 LYSMD4 LYST LZIC
LZTR1 LZTS2 LZTS3 M6PR MAB21L4 MACC1 MACF1 MACIR MACO1 MACROD1 MACROD2 MACROH2A1 MAD1L1 MAD2L1 MAD2L1BP MADCAM1 MADD MAEA MAEL MAF MAF1 MAFA MAFB MAFF MAFK
MAG MAGEB1 MAGED1 MAGED2 MAGEE1 MAGEF1 MAGEH1 MAGI1 MAGI2 MAGI3 MAGIX MAGOHB MAGT1 MAIP1 MAK MAK16 MAL MALRD1 MALSU1 MALT1 MAML1 MAML2 MAML3 MAN1A2 MAN1B1
MAN2A1 MAN2A2 MAN2B1 MAN2C1 MANBA MANEA MANEAL MANSC1 MAOA MAOB MAP1A MAP1B MAP1LC3B MAP1S MAP2 MAP2K1 MAP2K2 MAP2K3 MAP2K4 MAP2K5 MAP2K6 MAP3K1 MAP3K11 MAP3K12 MAP3K13
MAP3K14 MAP3K15 MAP3K2 MAP3K20 MAP3K21 MAP3K3 MAP3K4 MAP3K6 MAP3K7 MAP3K8 MAP3K9 MAP4K1 MAP4K2 MAP4K3 MAP4K4 MAP4K5 MAP6D1 MAP7D1 MAP7D2 MAP7D3 MAPDA MAPK1 MAPK11 MAPK12 MAPK14
MAPK3 MAPK4 MAPK6 MAPK7 MAPK8 MAPK8IP1 MAPK8IP2 MAPK8IP3 MAPK9 MAPKAP1 MAPKAPK3 MAPKAPK5 MAPKBP1 MAPRE1 MAPRE2 MAPRE3 MAPT MARCHF2 MARCHF4 MARCHF5 MARCHF6 MARCHF7 MARCHF8 MARCHF9 MARCKS
MARCKSL1 MARF1 MARK2 MARK4 MARS1 MARS2 MARVELD1 MARVELD2 MASP2 MAST1 MAST2 MAST3 MAST4 MASTL MAT2A MAT2B MATCAP1 MATCAP2 MATK MATR3 MAU2 MAVS MAX MAZ MB21D2
MBD1 MBD2 MBD3 MBD3L1 MBD4 MBD5 MBD6 MBIP MBLAC2 MBNL1 MBNL3 MBOAT1 MBOAT7 MBP MBTD1 MBTPS1 MBTPS2 MC5R MCAT MCC MCCC1 MCCC2 MCEE MCF2L MCF2L2
MCFD2 MCHR1 MCIDAS MCL1 MCM10 MCM2 MCM3 MCM3AP MCM4 MCM5 MCM6 MCM7 MCM8 MCM9 MCMBP MCMDC2 MCOLN1 MCOLN3 MCPH1 MCRIP1 MCRIP2 MCTP1 MCTP2 MCTS1 MCU
MCUB MCUR1 MDC1 MDFIC MDH1 MDH1B MDH2 MDK MDM2 MDM4 MDN1 MDP1 ME2 MEAF6 MEAK7 MECOM MECP2 MECR MED1 MED10 MED11 MED12 MED12L MED14 MED15
MED17 MED18 MED19 MED21 MED22 MED23 MED25 MED26 MED27 MED28 MED30 MED4 MED6 MED7 MED8 MED9 MEF2A MEF2B MEF2C MEF2D MEGF6 MEGF8 MEGF9 MEIG1 MEIS1
MEIS2 MELK MEMO1 MEN1 MEPCE MERTK MESD MET METAP1 METAP1D METAP2 METRN METTL1 METTL13 METTL15 METTL16 METTL17 METTL18 METTL21A METTL22 METTL23 METTL25 METTL25B METTL26 METTL2A
METTL2B METTL4 METTL5 METTL8 METTL9 MEX3A MEX3B MEX3C MFAP3 MFAP3L MFF MFHAS1 MFN1 MFN2 MFNG MFSD1 MFSD11 MFSD12 MFSD2A MFSD2B MFSD6 MFSD8 MGA MGAT1 MGAT2
MGAT4A MGAT4B MGAT5 MGAT5B MGME1 MGMT MGRN1 MGST1 MGST2 MGST3 MIA2 MIA3 MIB1 MIB2 MICAL1 MICAL2 MICAL3 MICALL1 MICALL2 MICB MICOS10 MICOS10-NBL1 MICU2 MICU3 MID1IP1
MIDEAS MIDN MIEF1 MIEF2 MIEN1 MIER1 MIF MIF4GD MIGA1 MIGA2 MIIP MIMS1 MIMS2 MINDY1 MINDY2 MINK1 MINPP1 MIOS MIPEP MIPOL1 MIR1915HG MIS12 MIS18BP1 MISFA MISP3
MITD1 MITF MIX23 MIXL1 MKI67 MKKS MKLN1 MKNK1 MKNK2 MKRN1 MKRN2 MKRN3 MKS1 MLEC MLF1 MLF2 MLH1 MLLT10 MLLT3 MLNR MLST8 MLXIP MLXIPL MLYCD MMAB
MMACHC MMADHC MMD MME MMP11 MMP15 MMP16 MMP2 MMP21 MMP28 MMS19 MMS22L MMUT MN1 MNAT1 MND1 MNMIP1 MNS1 MNT MNX1 MOAP1 MOB1A MOB1B MOB3A MOB3B
MOB4 MOCS1 MOCS2 MOCS3 MOGAT1 MOGAT3 MOK MON1A MON1B MON2 MORC2 MORC3 MORC4 MORF4L1 MORF4L2 MORN1 MORN2 MORN3 MORN4 MORN5 MOSMO MOSPD1 MOSPD2 MOSPD3 MPC1
MPC2 MPDU1 MPDZ MPG MPHOSPH10 MPHOSPH6 MPHOSPH8 MPI MPIG6B MPLKIP MPND MPP1 MPP2 MPPE1 MPRIP MPST MPV17 MPV17L MPV17L2 MRAP MRAP2 MRAS MRC2 MRE11 MRFAP1
MRI1 MRM2 MRM3 MRNIP MRO MROH1 MROH6 MROH8 MRPL10 MRPL11 MRPL12 MRPL13 MRPL14 MRPL16 MRPL17 MRPL18 MRPL19 MRPL2 MRPL21 MRPL22 MRPL24 MRPL27 MRPL28 MRPL3 MRPL30
MRPL32 MRPL33 MRPL34 MRPL36 MRPL38 MRPL39 MRPL40 MRPL42 MRPL44 MRPL45 MRPL46 MRPL47 MRPL48 MRPL49 MRPL50 MRPL51 MRPL52 MRPL53 MRPL54 MRPL57 MRPL58 MRPL9 MRPS10 MRPS11 MRPS12
MRPS14 MRPS15 MRPS16 MRPS17 MRPS18A MRPS18B MRPS18C MRPS2 MRPS21 MRPS23 MRPS25 MRPS27 MRPS28 MRPS30 MRPS31 MRPS33 MRPS34 MRPS35 MRPS5 MRPS6 MRPS7 MRPS9 MRRF MRS2 MRTFA
MS4A13 MSANTD2 MSANTD3 MSANTD4 MSH2 MSH3 MSH4 MSH5 MSH6 MSI2 MSL1 MSL2 MSL3 MSMO1 MSMP MSRA MSRB1 MST1 MST1R MSTO1 MT1A MT1E MT1F MT1G MT1H
MT1X MT2A MTA3 MTAP MTARC1 MTARC2 MTBP MTCH1 MTCH2 MTCL1 MTCL2 MTCP1 MTDH MTERF1 MTERF2 MTERF3 MTERF4 MTF2 MTFMT MTFP1 MTFR1L MTFR2 MTG1 MTG2 MTHFD1
MTHFD1L MTHFD2 MTHFD2L MTHFR MTHFS MTIF2 MTIF3 MTLN MTM1 MTMR1 MTMR10 MTMR12 MTMR14 MTMR2 MTMR3 MTMR4 MTMR9 MTNAP1 MTO1 MTOR MTPN MTR MTRES1 MTREX MTRF1
MTRF1L MTRR MTSS1 MTTP MTUS1 MTUS2 MTX1 MTX2 MUC1 MUL1 MUS81 MUTYH MVB12A MVD MVK MX1 MXD1 MXD3 MXD4 MXI1 MYADM MYB MYBBP1A MYBL1 MYBL2
MYC MYCBP MYCBP2 MYCL MYCN MYDGF MYEF2 MYG1 MYH10 MYH14 MYH9 MYL11 MYL12A MYL12B MYL6 MYL6B MYL9 MYLIP MYLK MYLK3 MYNN MYO10 MYO15B MYO18A MYO19
MYO1B MYO1C MYO1D MYO1E MYO3A MYO5A MYO5B MYO6 MYO7A MYO9A MYO9B MYOCD MYOM3 MYORG MYOZ3 MYPOP MYRIP MYSM1 MZF1 MZT1 MZT2A N4BP1 N4BP2 N4BP2L1 N4BP2L2
NAA15 NAA16 NAA20 NAA30 NAA35 NAA38 NAA40 NAA50 NAA60 NAA80 NAAA NAALAD2 NAALADL2 NAB1 NAB2 NABP1 NABP2 NACA NACC1 NACC2 NADK NADK2 NADSYN1 NAE1 NAF1
NAGA NAGK NAGLU NAGPA NAGS NAIF1 NALCN NALF1 NALF2 NAMPT NANOS1 NANP NANS NAP1L1 NAP1L2 NAP1L3 NAP1L4 NAPA NAPB NAPEPLD NAPG NAPRT NARF NARS1 NARS2
NASP NAT10 NAT9 NATD1 NAV2 NAXD NBAS NBEAL1 NBEAL2 NBL1 NBN NBPF1 NBPF11 NBPF12 NBPF15 NBPF3 NBR1 NCALD NCAM2 NCAN NCAPD2 NCAPD3 NCAPG NCAPG2 NCAPH2
NCBP1 NCBP2 NCBP2AS2 NCBP3 NCDN NCEH1 NCK1 NCK2 NCKAP5 NCKAP5L NCKIPSD NCLN NCOA1 NCOA2 NCOA3 NCOA4 NCOA5 NCOA7 NCOR1 NCOR2 NCR3LG1 NDC80 NDE1 NDEL1 NDFIP1
NDFIP2 NDN NDNF NDOR1 NDRG1 NDRG2 NDRG3 NDRG4 NDST1 NDST2 NDST3 NDUFA1 NDUFA10 NDUFA11 NDUFA12 NDUFA2 NDUFA3 NDUFA5 NDUFA8 NDUFA9 NDUFAB1 NDUFAF1 NDUFAF2 NDUFAF3 NDUFAF4
NDUFAF6 NDUFAF7 NDUFAF8 NDUFB10 NDUFB2 NDUFB3 NDUFB4 NDUFB5 NDUFB6 NDUFB8 NDUFB9 NDUFC1 NDUFC2 NDUFC2-KCTD14 NDUFS1 NDUFS2 NDUFS3 NDUFS5 NDUFS6 NDUFS7 NDUFS8 NDUFV1 NDUFV3 NEBL NECAB3
NECAP1 NECAP2 NECTIN1 NECTIN2 NECTIN3 NECTIN4 NEDD1 NEDD4 NEDD4L NEDD8 NEDD8-MDP1 NEDD9 NEGR1 NEIL1 NEIL2 NEIL3 NEK1 NEK10 NEK11 NEK2 NEK3 NEK4 NEK5 NEK7 NEK8
NEK9 NELFA NELFB NELFCD NELFE NELL2 NEMF NEMP1 NEMP2 NENF NEO1 NET1 NETO2 NEU3 NEU4 NEURL2 NEURL3 NEURL4 NEXN NF1 NF2 NFASC NFAT5 NFATC2 NFATC3
NFATC4 NFE2 NFE2L1 NFE2L2 NFE2L3 NFIA NFIB NFIC NFIL3 NFIX NFKB2 NFKBIA NFKBIB NFKBID NFKBIL1 NFKBIZ NFS1 NFU1 NFXL1 NFYA NFYB NFYC NGDN NGEF NGFR
NGLY1 NGRN NHEJ1 NHERF1 NHLRC2 NHLRC3 NHLRC4 NHP2 NHSL1 NIBAN1 NIBAN2 NIBAN3 NICN1 NICOL1 NID1 NID2 NIF3L1 NIFK NIM1K NIN NINJ1 NINL NIP7 NIPA1 NIPA2
NIPAL1 NIPAL3 NIPBL NIPSNAP1 NIPSNAP2 NIPSNAP3A NIPSNAP3B NISCH NIT1 NIT2 NKAIN1 NKAIN3 NKAIN4 NKD1 NKIRAS1 NKIRAS2 NKRF NKTR NKX2-1 NKX3-2 NKX6-1 NLE1 NLGN1 NLGN2 NLK
NLRC5 NLRP1 NLRP14 NLRX1 NMD3 NME1 NME2 NME4 NME6 NME7 NME9 NMNAT1 NMNAT3 NMRAL1 NMRK1 NMT1 NMT2 NMUR1 NNMT NOA1 NOAZFP NOB1 NOC3L NOC4L NOCT
NOD1 NOD2 NOG NOL10 NOL11 NOL12 NOL3 NOL4 NOL4L NOL7 NOL8 NOL9 NOLC1 NOM1 NOMO3 NOP14 NOP16 NOP2 NOP53 NOP56 NOP58 NOP9 NOPCHAP1 NOS1AP NOS3
NOSIP NOTCH2NLA NOTUM NOVA1 NOX4 NOX5 NOXA1 NPAS2 NPAT NPC1 NPC1L1 NPC2 NPEPPS NPFFR1 NPHP1 NPHP3 NPHP4 NPHS1 NPIPB2 NPL NPLOC4 NPM1 NPM2 NPM3 NPNT
NPPB NPR3 NPRL2 NPRL3 NPTN NPTX2 NPW NQO1 NQO2 NR1D1 NR1H2 NR1H3 NR2C1 NR2C2 NR2C2AP NR2F1 NR2F2 NR3C1 NR3C2 NR4A1 NR4A2 NR4A3 NR6A1 NRAS NRBF2
NRBP1 NRBP2 NRCAM NRDC NRDE2 NREP NRF1 NRG1 NRG2 NRG3 NRG4 NRGN NRM NRN1L NRP1 NRROS NRSN1 NRSN2 NRTN NRXN2 NRXN3 NSA2 NSD3 NSDHL NSFL1C
NSG1 NSL1 NSMAF NSMCE1 NSMCE2 NSMCE3 NSMCE4A NSMF NSRP1 NSUN2 NSUN3 NSUN4 NSUN5 NSUN6 NT5C NT5C1B NT5C2 NT5C3B NT5DC1 NT5DC2 NT5DC3 NT5M NTAN1 NTM NTMT1
NTN1 NTNG1 NTNG2 NTPCR NTRK2 NTRK3 NUB1 NUBP2 NUBPL NUCB2 NUCKS1 NUCLEOLIN NUDC NUDCD1 NUDCD2 NUDCD3 NUDT1 NUDT15 NUDT16 NUDT16L1 NUDT17 NUDT18 NUDT19 NUDT2 NUDT21
NUDT22 NUDT3 NUDT4 NUDT4B NUDT5 NUDT6 NUDT7 NUDT9 NUFIP1 NUFIP2 NUMA1 NUMB NUP107 NUP133 NUP153 NUP155 NUP160 NUP188 NUP205 NUP210 NUP214 NUP35 NUP37 NUP42 NUP43
NUP50 NUP54 NUP58 NUP62 NUP85 NUP88 NUP93 NUP98 NUS1 NUSAP1 NUTF2 NVL NXF1 NXN NXPH2 NXPH3 NXT1 NXT2 NYAP1 OARD1 OAS3 OAT OAZ3 OBI1 OBSCN-AS1
OBSL1 OCC1 OCEL1 OCIAD1 OCRL ODAD1 ODAD4 ODC1 ODF2 ODF2L OFD1 OGA OGDH OGDHL OGFOD1 OGFOD2 OGFOD3 OGFR OGFRL1 OGT OIP5 OLA1 OLFM1 OLFML2B OMA1
ONECUT2 ONECUT3 OPA1 OPA3 OPHN1 OPLAH OPN3 OPRM1 OPTN ORAI1 ORC1 ORC2 ORC3 ORC4 ORC5 ORC6 ORMDL1 ORMDL2 ORMDL3 OSBP2 OSBPL11 OSBPL1A OSBPL6 OSBPL8 OSBPL9
OSCAR OSCP1 OSER1 OSGEP OSGEPL1 OSGIN2 OSR1 OSR2 OST4 OSTC OSTF1 OSTM1 OTOP2 OTUB1 OTUB2 OTUD1 OTUD3 OTUD4 OTUD5 OTUD6B OTUD7A OTUD7B OTULIN OTX1 OVOL1
OVOL2 OXA1L OXCT1 OXNAD1 OXSM OXSR1 OXTR P2RX6 P2RY2 P2RY6 P3H1 P3H2 P3H3 P3H4 P4HA2 P4HA3 P4HB P4HTM PA2G4 PAAF1 PAAT PABIR1 PABIR2 PABPC1 PABPC1L
PABPC4 PABPN1 PACC1 PACRGL PACS2 PACSIN2 PACSIN3 PAFAH1B1 PAFAH1B2 PAFAH1B3 PAFAH2 PAH PAICS PAIP1 PAIP2 PAK1 PAK2 PAK4 PAK5 PALB2 PALLD PALM PALM2AKAP2 PALS1 PALS2
PAM PAM16 PAN2 PAN3 PANK1 PANK2 PANO1 PANX1 PAOX PAPLN PAPOLA PAPOLG PAPSS1 PAPSS2 PAQR3 PAQR4 PAQR8 PAQR9 PARD3B PARD6B PARD6G PARG PARK7 PARL PARM1
PARN PARP1 PARP10 PARP11 PARP12 PARP14 PARP16 PARP2 PARP4 PARP8 PARP9 PARPBP PARS2 PARVA PASK PATJ PATL1 PATL2 PATZ1 PAWR PAX2 PAX6 PAXBP1 PAXIP1 PAXX
PBDC1 PBK PBRM1 PBX2 PC PCBD2 PCBP1 PCBP2 PCBP4 PCCA PCCB PCDH1 PCDH19 PCDH7 PCDH9 PCDHGB6 PCDHGB7 PCDHGC3 PCED1A PCED1B PCF11 PCGF1 PCGF2 PCGF3 PCGF5
PCGF6 PCID2 PCK2 PCLAF PCLO PCM1 PCMTD1 PCMTD2 PCNA PCNT PCNX1 PCNX3 PCNX4 PCOLCE PCSK1 PCSK1N PCSK4 PCSK6 PCSK7 PCSK9 PCTP PCYOX1 PCYOX1L PCYT1A PDAP1
PDCD10 PDCD11 PDCD2 PDCD2L PDCD4 PDCD5 PDCD6 PDCD6IP PDCL PDCL3 PDE11A PDE1B PDE2A PDE3B PDE4C PDE4D PDE6D PDE7A PDE7B PDE8A PDE9A PDF PDGFA PDGFB PDGFC
PDGFRB PDHA1 PDHX PDIA3 PDIA4 PDIA5 PDIA6 PDIK1L PDK1 PDK2 PDK3 PDLIM1 PDLIM2 PDLIM3 PDLIM5 PDLIM7 PDP1 PDP2 PDPK1 PDPR PDRG1 PDS5A PDS5B PDSS1 PDSS2
PDXDC1 PDXK PDXP PDZD11 PDZD2 PDZD7 PDZD8 PDZD9 PEA15 PEAK1 PECR PEDS1 PEDS1-UBE2V1 PEF1 PEG3 PELI1 PELI3 PELO PELP1 PEMT PER1 PER2 PERP PET100 PET117
PEX1 PEX10 PEX11B PEX11G PEX12 PEX13 PEX14 PEX16 PEX19 PEX2 PEX26 PEX3 PEX6 PFAS PFDN2 PFDN4 PFDN5 PFKFB2 PFKFB3 PFKFB4 PFKM PFN1 PFN2 PFN4 PGAM1
PGAM5 PGAP1 PGAP2 PGAP3 PGAP4 PGBD1 PGBD2 PGBD3 PGBD4 PGBD5 PGC PGD PGF PGGT1B PGK1 PGLS PGM1 PGM2 PGM2L1 PGM3 PGP PGPEP1 PGRMC1 PGRMC2 PGS1
PHACTR2 PHACTR3 PHACTR4 PHAF1 PHAX PHB1 PHB2 PHC2 PHC3 PHETA1 PHF1 PHF10 PHF11 PHF12 PHF13 PHF14 PHF19 PHF20 PHF20L1 PHF21A PHF23 PHF3 PHF5A PHF6 PHF7
PHF8 PHGDH PHIP PHKA1 PHKA2 PHKB PHKG2 PHLDA1 PHLDA3 PHLDB1 PHLDB2 PHLPP1 PHLPP2 PHOSPHO1 PHOSPHO2 PHPT1 PHRF1 PHTF1 PHTF2 PHYH PHYHD1 PI16 PI4K2A PI4K2B PI4KB
PIANP PIAS1 PIAS2 PIAS3 PIAS4 PIBF1 PICALM PICK1 PIDD1 PIERCE1 PIERCE2 PIF1 PIGA PIGB PIGBOS1 PIGC PIGF PIGG PIGH PIGK PIGN PIGO PIGP PIGQ PIGS
PIGT PIGU PIGV PIGW PIGX PIGZ PIK3AP1 PIK3C2B PIK3C3 PIK3CA PIK3CB PIK3CD PIK3IP1 PIK3R1 PIK3R2 PIK3R3 PIKFYVE PIM1 PIM2 PIMREG PIN1 PINX1 PIP4K2A PIP4K2B PIP4K2C
PIP4P1 PIP4P2 PIP5K1A PIP5K1B PIP5KL1 PIPOX PIR PISD PITHD1 PITPNA PITPNB PITPNC1 PITPNM1 PITRM1 PITX1 PITX3 PIWIL4 PJA1 PJA2 PJVK PKD1 PKD1L2 PKD2 PKDCC PKHD1L1
PKIA PKIB PKIG PKM PKMYT1 PKN1 PKN2 PKNOX1 PKP2 PKP3 PKP4 PLA2G12A PLA2G15 PLA2G3 PLA2G4B PLA2G4C PLA2G4F PLA2G6 PLAA PLAAT1 PLAC9 PLAG1 PLAGL2 PLAT PLAUR
PLBD1 PLCB1 PLCB2 PLCB4 PLCD1 PLCG1 PLCH1 PLCXD1 PLCXD2 PLD1 PLD2 PLD5 PLEC PLEKHA1 PLEKHA2 PLEKHA3 PLEKHA4 PLEKHA5 PLEKHA6 PLEKHA7 PLEKHA8 PLEKHB1 PLEKHB2 PLEKHF2 PLEKHG1
PLEKHG2 PLEKHG3 PLEKHG4 PLEKHG4B PLEKHG5 PLEKHH1 PLEKHH2 PLEKHJ1 PLEKHM1 PLEKHM3 PLEKHN1 PLEKHO1 PLEKHO2 PLGRKT PLIN2 PLK1 PLK3 PLK4 PLLP PLOD1 PLOD2 PLOD3 PLPBP PLPP1 PLPP3
PLPP4 PLPP5 PLPP6 PLPPR1 PLPPR3 PLRG1 PLS1 PLS3 PLSCR1 PLSCR3 PLSCR4 PLXDC2 PLXNA2 PLXNB1 PLXNB2 PLXNC1 PLXND1 PM20D1 PM20D2 PMEL PMF1 PML PMM1 PMM2 PMP22
PMPCA PMPCB PMS1 PNISR PNKD PNKP PNMA1 PNMA8A PNMT PNN PNO1 PNPLA2 PNPLA3 PNPLA4 PNPLA6 PNPLA7 PNPLA8 PNPT1 PNRC1 PNRC2 POC1A POC1B PODNL1 PODXL2 POFUT1
POFUT2 POFUT3 POFUT4 POGK POGLUT1 POLA1 POLA2 POLB POLD1 POLD3 POLD4 POLDIP2 POLDIP3 POLE POLE2 POLE3 POLE4 POLG POLG2 POLH POLI POLK POLL POLM POLN
POLR1A POLR1B POLR1C POLR1D POLR1E POLR1F POLR1G POLR1H POLR2A POLR2B POLR2C POLR2D POLR2E POLR2F POLR2G POLR2H POLR2I POLR2J POLR2J3 POLR2K POLR2L POLR2M POLR3B POLR3C POLR3E
POLR3F POLR3G POLR3GL POLR3K POLRMT POM121 POM121C POM121L2 POMGNT1 POMGNT2 POMK POMP POMT1 POMT2 PON1 PON2 PON3 POP1 POP5 POP7 POPDC3 POR POT1 POU2AF3 POU2F1
POU3F2 PPA1 PPA2 PPAN PPARA PPARD PPARG PPARGC1B PPAT PPCDC PPCS PPEF1 PPFIA1 PPFIA3 PPFIBP1 PPFIBP2 PPHLN1 PPIA PPIB PPIC PPID PPIG PPIH PPIL3 PPIL4
PPIL6 PPIP5K2 PPL PPM1A PPM1B PPM1D PPM1E PPM1F PPM1G PPM1H PPM1J PPM1K PPM1L PPM1N PPME1 PPOX PPP1CA PPP1CB PPP1CC PPP1R10 PPP1R11 PPP1R12A PPP1R12B PPP1R12C PPP1R13B
PPP1R13L PPP1R14A PPP1R14B PPP1R15A PPP1R15B PPP1R16A PPP1R2 PPP1R21 PPP1R35 PPP1R37 PPP1R3C PPP1R3D PPP1R3E PPP1R42 PPP1R7 PPP1R8 PPP1R9A PPP1R9B PPP2CA PPP2CB PPP2R1A PPP2R2A PPP2R2D PPP2R3A PPP2R3B
PPP2R3C PPP2R5A PPP2R5B PPP2R5C PPP2R5D PPP2R5E PPP3CA PPP3CC PPP3R1 PPP4C PPP4R1 PPP4R2 PPP4R3A PPP4R3B PPP4R4 PPP5D1P PPP6C PPP6R1 PPP6R3 PPRC1 PPT1 PPT2 PPTC7 PPWD1 PQBP1
PRADC1 PRAG1 PRAME PRAP1 PRC1 PRCC PRCP PRDM1 PRDM10 PRDM11 PRDM15 PRDM2 PRDM4 PRDM6 PRDM8 PRDM9 PRDX1 PRDX2 PRDX4 PRDX5 PRDX6 PRELID1 PRELID2 PRELID3A PREP
PREPL PREX1 PRH1 PRICKLE1 PRICKLE3 PRICKLE4 PRIMA1 PRIMPOL PRKAA1 PRKAA2 PRKAB1 PRKAB2 PRKACA PRKAG1 PRKAG2 PRKAG3 PRKAR1A PRKAR1B PRKAR2A PRKAR2B PRKCA PRKCD PRKCE PRKCG PRKCH
PRKCI PRKCQ PRKCZ PRKD1 PRKD2 PRKD3 PRKDC PRKG1 PRKRA PRKRIP1 PRLHR PRMT1 PRMT2 PRMT2IP PRMT3 PRMT6 PRMT7 PRMT9 PRNP PROCR PROKR1 PROM1 PRORP PROS1 PROSER1
PROSER2 PROSER3 PROX1 PROZ PRP4K PRPF18 PRPF19 PRPF3 PRPF38A PRPF38B PRPF39 PRPF4 PRPF40A PRPF40B PRPF6 PRPF8 PRPH PRPS1 PRPS2 PRPSAP1 PRR11 PRR13 PRR14 PRR14L PRR15
PRR16 PRR29 PRR3 PRR35 PRR4 PRR5 PRR5-ARHGAP8 PRRC1 PRRC2A PRRC2B PRRC2C PRRG1 PRRG2 PRRT1 PRRT2 PRRT4 PRRX2 PRSS12 PRSS16 PRSS27 PRSS36 PRSS56 PRTG PRUNE1 PRUNE2
PRXL2A PRXL2B PSAP PSCA PSD PSD3 PSD4 PSEN1 PSEN2 PSENEN PSIP1 PSKH1 PSMA1 PSMA2 PSMA3 PSMA4 PSMA5 PSMA6 PSMA7 PSMB1 PSMB10 PSMB3 PSMB4 PSMB5 PSMB6
PSMB7 PSMB9 PSMC1 PSMC2 PSMC3 PSMC3IP PSMC4 PSMC5 PSMD1 PSMD10 PSMD11 PSMD12 PSMD13 PSMD14 PSMD2 PSMD3 PSMD4 PSMD5 PSMD6 PSMD7 PSMD8 PSMD9 PSME1 PSME3 PSME3IP1
PSME4 PSMF1 PSMG1 PSMG2 PSMG3 PSMG4 PSORS1C1 PSPC1 PSPH PSRC1 PSTK PSTPIP2 PTAR1 PTBP1 PTBP2 PTBP3 PTCD1 PTCD3 PTCH1 PTDSS1 PTDSS2 PTEN PTER PTGER3 PTGER4
PTGES2 PTGES3 PTGES3L PTGR1 PTGR2 PTGR3 PTHLH PTK6 PTK7 PTMA PTMS PTOV1 PTP4A1 PTP4A2 PTPA PTPDC1 PTPN1 PTPN12 PTPN14 PTPN18 PTPN2 PTPN21 PTPN23 PTPN4 PTPN6
PTPN9 PTPRA PTPRB PTPRD PTPRE PTPRG PTPRH PTPRK PTPRM PTPRN PTPRS PTPRU PTPRZ1 PTRH2 PTRHD1 PTS PTTG1 PTTG1IP PUDP PUF60 PUM1 PUM2 PURA PURB PURG
PUS1 PUS10 PUS3 PUS7L PUSL1 PVR PWP1 PWWP2A PWWP3A PXDC1 PXDNL PXK PXMP2 PXT1 PXYLP1 PYCR1 PYCR2 PYGO1 PYGO2 PYM1 PYROXD1 PYURF PYY QARS1 QDPR
QKI QNG1 QPCTL QRICH1 QRSL1 QSER1 QSOX1 QTGAL QTMAN QTRT1 QTRT2 R3HCC1 R3HCC1L R3HDM1 R3HDM2 R3HDML RAB11A RAB11B RAB11FIP1 RAB11FIP2 RAB11FIP3 RAB11FIP4 RAB11FIP5 RAB12 RAB14
RAB1A RAB1B RAB20 RAB21 RAB22A RAB23 RAB24 RAB27A RAB28 RAB29 RAB2A RAB2B RAB32 RAB33B RAB35 RAB37 RAB39A RAB3A RAB3B RAB3C RAB3D RAB3GAP2 RAB3IL1 RAB3IP RAB40B
RAB40C RAB43 RAB4A RAB5A RAB5B RAB5C RAB6A RAB6B RAB6C RAB6D RAB7A RAB8A RAB8B RAB9A RABAC1 RABEP1 RABEP2 RABEPK RABGAP1L RABGEF1 RABGGTA RABGGTB RABIF RABL2A RABL2B
RABL3 RABL6 RAC1 RAC2 RACGAP1 RACK1 RAD17 RAD18 RAD21 RAD21L1 RAD23A RAD23B RAD50 RAD51 RAD51AP1 RAD51C RAD51D RAD52 RAD54L RAD9A RAD9B RADIL RADX RAE1 RAG1
RAG2 RAI1 RAI14 RALB RALBP1 RALGAPA2 RALGAPB RALGDS RALGPS1 RALGPS2 RALY RALYL RAMP1 RAN RANBP1 RANBP2 RANBP6 RANBP9 RANGAP1 RANGRF RAP1A RAP1B RAP1GAP RAP1GDS1 RAP2A
RAP2C RAPGEF1 RAPGEF2 RAPGEF3 RAPGEF5 RAPGEF6 RAPGEFL1 RAPH1 RARA RARB RARG RARS2 RASA1 RASAL1 RASAL2 RASGEF1A RASGEF1B RASGRF1 RASGRF2 RASGRP1 RASGRP4 RASIP1 RASL10B RASL11A RASL11B
